Organism: Homo sapiens
Source: SMPDB, Enrichment Map gene sets

Genes (23):
- UGCG (UDP-glucose ceramide glucosyltransferase)
- GAL3ST1 (galactose-3-O-sulfotransferase 1)
- ENPP7 (ectonucleotide pyrophosphatase/phosphodiesterase 7)
- DEGS2 (delta 4-desaturase, sphingolipid 2)
- ACER3 (alkaline ceramidase 3)
- CERK (ceramide kinase)
- GLA (galactosidase alpha)
- GALC (galactosylceramidase)
- SPTLC1 (serine palmitoyltransferase long chain base subunit 1)
- GLB1 (galactosidase beta 1)
- SPTLC2 (serine palmitoyltransferase long chain base subunit 2)
- KDSR (3-ketodihydrosphingosine reductase)
- NEU3 (neuraminidase 3)
- SGPP2 (sphingosine-1-phosphate phosphatase 2)
- SGPL1 (sphingosine-1-phosphate lyase 1)
- ACER1 (alkaline ceramidase 1)
- SGMS1 (sphingomyelin synthase 1)
- GBA1 (glucosylceramidase beta 1)
- ARSA (arylsulfatase A)
- B4GALT6 (beta-1,4-galactosyltransferase 6)
- UGT8 (UDP glycosyltransferase 8)
- PLPP1 (phospholipid phosphatase 1)
- SPHK2 (sphingosine kinase 2)

Pathway: Metachromatic Leukodystrophy (MLD)
Identifier: SMP0000347
